microRNA set: positive regulation of dipeptide transmembrane transport (GO:2001150)
Species: Homo sapiens
Database: miEAA, GO Annotations indirect mature

microRNAs (4):
- hsa-miR-23b-3p
- hsa-miR-26a-5p
- hsa-miR-26b-5p
- hsa-miR-99b-3p
